Organism: Homo sapiens
Source: Harmonizome dataset GO Biological Process Annotations 2023
Set type: biological process
Association: gene-biological process associations from curated gene annotations
Measurement: association by literature curation

Genes (148):
ACP2, ACP3, ACP6, ALPG, ALPI, ALPL, ALPP, BTRC, CDC14B, CTDNEP1, CTDP1, CTDSP1, CTDSP2, CTTNBP2NL, DAPP1, DUSP10, DUSP11, DUSP12, DUSP13B, DUSP15, DUSP16, DUSP18, DUSP22, DUSP23, DUSP26,
DUSP28, DUSP29, DUSP3, DUSP4, DUSP5, DUSP8, EPHX2, FAM220A, FAM220BP, FBP1, FBXW11, FRA10AC1, ILKAP, INPP5K, MTM1, MTMR2, MTMR3, MTMR4, MTMR6, MTMR7, NANP, NT5C, PDP1, PDP2, PDPR,
PDXP, PHPT1, PLPP1, PLPP2, PLPP3, PLPP4, PLPP5, PLPP6, PLPPR1, PLPPR2, PLPPR3, PLPPR4, PLPPR5, PP2D1, PPEF1, PPEF2, PPM1A, PPM1B, PPM1D, PPM1E, PPM1F, PPM1G, PPM1H, PPM1J, PPM1L,
PPM1M, PPP1CA, PPP1CB, PPP1CC, PPP1R12A, PPP2CA, PPP2CB, PPP2R1A, PPP2R1B, PPP2R2A, PPP2R3A, PPP2R3B, PPP2R5A, PPP2R5B, PPP2R5C, PPP2R5D, PPP2R5E, PPP3CA, PPP3CB, PPP3CC, PPP3R1, PPP3R2, PPP4R1, PPP4R3A, PPP4R3B,
PPP4R3C, PPP5C, PPP6C, PPTC7, PSPH, PTEN, PTPN1, PTPN11, PTPN12, PTPN13, PTPN18, PTPN22, PTPN3, PTPN5, PTPN6, PTPN7, PTPN9, PTPRA, PTPRB, PTPRC, PTPRD, PTPRE, PTPRG, PTPRH, PTPRJ,
PTPRK, PTPRM, PTPRO, PTPRR, PTPRS, PTPRT, PTPRU, PTPRZ1, PXYLP1, SBF1, SDHAF2, SGPP1, SGPP2, SSH1, SSH2, STK11, TAB1, THNSL2, THTPA, TIMM50, TPTE, TPTE2, UBLCP1

Gene list: dephosphorylation
The process of removing one or more phosphoric (ester or anhydride) residues from a molecule. (Gene Ontology, GO_0016311)
Link: http://amigo.geneontology.org/amigo/term/GO_0016311
